endosome to lysosome transport via multivesicular body sorting pathway
Gallus gallus, Gene Ontology annotations

The directed movement of substances from endosomes to lysosomes by a pathway in which molecules are sorted into multivesicular bodies, which then fuse with the lysosome.

Identifier: GO:0032510
Synonyms: endosome to lysosome transport via MVB sorting pathway
Parent terms: is a endosome to lysosome transport; is a endosome transport via multivesicular body sorting pathway
Child terms with annotated genes: multivesicular body-lysosome fusion (1)
Aspect: biological process
Evidence codes: IBA biological aspect of ancestor; IEA electronic annotation

Genes annotated directly (4):
- LYST (lysosomal trafficking regulator): involved in, IEA
- MVB12A (multivesicular body subunit 12A): involved in, IBA
- UBXN6 (UBX domain protein 6): involved in, IEA
- VPS4B (vacuolar protein sorting 4 homolog B): involved in, IEA

Further genes annotated to more specific terms (1):
CHMP3
